ZSCAN1 (zinc finger and SCAN domain containing 1)
Homo sapiens, ChEA3 tissue library, osteoblast

Content: genes co-expressed with the factor in samples of this tissue

Co-expressed genes (300):
PCDHA6, NF1P8, HERC2P11, CTD-3051L14.13, RP11-710M11.1, RP11-347C12.8, RP11-366M4.17, SAP18P2, CDC27P2, E2F6P4, RPS2P7, MED15P8, BNIP3P9, SFT2D3, TFAP2B, KRT18P3, SFRP2, RP11-419C19.1, OR5B12, YBX3P1, SNX18P4, PCDHA3, AC104131.1, FOXB2, RASA4CP,
AC010091.1, FAR2P4, RPS4XP15, RP11-190G13.4, SH2D1A, ST6GAL2, CRIPTOP2, POM121L8P, RP11-250H24.6, CACNA1H, RP3-477O4.5, PCDHA5, DCLRE1CP1, AC073310.4, CDX1, AC007312.3, RP11-498D10.8, RP11-220D10.1, PRB4, INPP5F, PCDHA14, GPR25, PCDH7, RP11-216L13.17, NPY1R,
POTEF, GP1BB, GLRA4, PRR15, SEPTIN7P3, BMS1P9, CEACAMP1, MTATP6P19, MESTP4, TAS2R10, NF1P7, SERPINF2, EGLN1P1, EXOC3L2, DNM3, NLRP2, LAMP3, MMP23A, AC003002.4, DCAF8L2, FABP5P14, RP4-800M22.4, RP11-402J6.3, F2RL2, MIA,
TLL1, RP11-288C17.1, TPSG1, SUMO2P6, NKX6-2, SINHCAFP1, RP11-9D8.1, RP11-203I16.7, CTD-2538A21.1, LYPLA1P3, PCSK1N, CALY, DLX1, AC083862.6, RAB1C, EIF1P6, STK25P1, MTCO1P55, RP11-549L6.2, TLR9, GS1-304P7.1, RPS26P13, OR1B1, CTD-2544L4.1, OR51E1,
RP5-1056L3.3, UGT2A1, SPATA9, DND1, PCDHA8, IL25, FIBIN, RP11-106M7.4, PCDHGB4, IFITM5, SERPINA3, WDR72, PBX2P1, RP3-497J21.1, HACD2, PCDHA12, IFNGR2, GCNT2P1, RP11-89B16.2, RP11-359E7.3, CLEC18B, CDKN2B, TNFSF4, RP11-754I20.3, COL6A5,
MMRN1, ALOX5AP, AP000619.5, RP11-96J15.1, MTND6P22, DMD, AC068137.13, GOLGA8DP, RP11-481K9.4, SLC22A14, PAPPA, RP11-439I14.1, FAR2P2, RP11-402G3.3, AC115617.2, RP11-346E8.1, RPS4Y2, PRAG1, KLF2P1, ZSCAN18, BBOX1, PCDHB2, ABC13-48559800H2.1, FMO6P, FCGR1A,
TSPAN5, ALOX15, MC4R, PPP3R2, FAM91A3P, TNFRSF18, RP11-560B16.5, CLUHP4, POU3F3, FIGNL2, ACTG2, YTHDF1P1, RP11-149F8.3, RP11-578F21.10, H1-12P, RP11-429P3.2, SPINK5, FRZB, RP11-462H3.2, RP11-632K20.2, CLDN16, CLSTN2, METTL24, SOX18, KCTD9P2,
FAR2P1, NAP1L5, MAP1LC3B, ADAMTS12, TGFB2, NUAK1, SYT16, CHAT, CTD-3222D19.2, FBLIM1, RP1-37E16.12, F2R, KRT18P34, ACHE, TNFRSF6B, KLHL4, IGFBP7, HNRNPA1P51, PCDHGA3, GS1-304P7.2, RP11-162O14.1, RP11-162O14.2, SHC1, PCDHAC2, MTX1LP,
RP11-326C3.4, RP11-1223D19.5, EVI5L, EVX2, SLAMF8, LAMB1, ZSWIM4, CABLES1, CT47A12, PVRIG2P, FBXO10, ITGA4, B3GALT2, TACSTD2, MTCO3P21, CFL1P5, SLC22A13, HAS3, GLIS1, POTEE, PMS2P5, FBLL1, AL034550.1, PCDHB17P, IMPG2,
RAB28P5, SNRPCP5, POU3F1, RP11-329A14.1, FAM174A, RPS10P28, TM6SF1, HSF5, SERTAD4, RP11-432B6.3, PGBD4P8, VN1R1, COL4A5, NOL4L, RP11-460E7.8, KRABD4, H3C9P, RP11-187C18.4, TRIM62, RP4-669L17.8, IGFBP2, AKAP5, APBB2, RP11-361M10.3, DPRXP6,
AMZ1, GADD45A, EPHA2, RP11-550F7.1, PCDHA2, FILIP1L, NCOA3, GLT8D2, ADM2, TMEM63C, RPL9P25, PPIAP13, RP11-550I24.3, CTIF, TRIM71, RP11-457D20.2, ZFP42, DAQB-331I12.15, DMRTC2, HMGB3P22, TERF2IP, FAM231D, STK10, AC064836.3, LRRN2,
RAB11FIP1, RP11-23J18.1, PIP5K1C, RP11-140L24.3, SLC39A13, RP11-257K9.8, FAM50B, HNRNPA3P7, MAP1LC3A, RP11-621K7.1, ABC12-47964100C23.1, RP11-290H9.2, NDST3, CALCR, SOWAHB, GPAA1P2, RP4-725G10.3, PDLIM2, RP5-891H21.5, NTM, SPNS3, BGN, GPR26, RDH14, NRBF2
